Gene list: meiotic spindle (GO:0072687)
Species: Caenorhabditis elegans
Database: WormEnrichr library GO Cellular Component GeneRIF Predicted zscore
Set type: genes predicted for the term from their co-expression with genes already linked to it

Genes (200):
act-2, ani-1, apr-1, ari-1.4, athp-1, bltp-2, brf-1, C08F8.3, C27D9.1, C32D5.10, C49F5.6, C50B6.3, C50E3.5, C50F2.2, cbd-1, ccep-97, ccr-4, cdc-25.1, cdt-2, ced-3, ced-9, citk-2, cpb-3, cpg-1, crml-1,
ctf-4, cye-1, cyk-4, D1044.6, daf-18, deps-1, dna-2, dnsn-1, dog-1, drp-1, drsh-1, dscc-1, dsh-2, dut-1, ect-2, efl-1, egg-3, egg-6, emb-5, ergo-1, F23D12.2, F26G1.1, F31F6.1, F31F6.2, F31F6.3,
F33E11.3, F46B6.5, gla-3, gld-3, glp-1, gon-14, gon-4, gsox-1, H04D03.2, hat-1, hcf-1, hcp-1, hcp-2, hcp-4, hcp-6, him-1, him-17, hira-1, hmp-2, hrde-1, hsr-9, icp-1, ifet-1, imb-2, ints-7,
isw-1, K09E3.7, K12D12.5, kin-4, klp-19, lag-1, lat-1, lem-4, let-711, let-99, lex-1, lin-36, lin-54, lotr-1, mat-1, mbtr-1, mcd-1, mcm-10, mcm-2, mcm-3, mcm-4, mcm-7, meg-1, meg-2, meg-3,
meg-4, mel-28, memi-1, mes-1, mes-4, mex-1, mex-5, mip-2, mre-11, mrp-4, msh-6, mut-7, nasp-2, nefr-1, nemp-1, nmy-2, nos-1, npp-10, npp-14, npp-21, npp-3, npp-6, npp-7, npp-8, npp-9,
ntl-2.2, orc-1, orc-4, par-3, pgap-1, phf-10, picc-1, pig-1, plk-1, pold-1, pole-1, ppm-1.D, pqn-59, puf-11, puf-5, pup-2, R09A8.2, rcor-1, rga-3, rict-1, rif-1.1, rmh-1, rnp-8, rnr-1, rsa-2,
samp-1, sas-1, scc-1, scc-3, sep-1, sin-3, smc-3, smc-4, smc-6, snpc-4, spd-2, spt-16, sqv-5, srgp-1, sumv-1, sun-1, sup-17, sur-2, swsn-2.2, swsn-7, T07C4.3, T24D1.2, tbb-1, tim-1, tlk-1,
top-2, trcs-2, ubq-1, ubr-5, ulp-2, unc-71, usip-1, W04A8.6, W06B4.1, wago-1, wdr-5.3, wee-1.3, xpo-1, Y119C1A.1, Y24F12A.1, Y48G1C.8, Y53F4B.9, Y57A10A.31, Y77E11A.7, zen-4, zif-1, ztf-20, zwl-1, zyg-12, zyg-9
